# nephrotic syndrome type 26

Organism: Homo sapiens
Source: Rat Genome Database disease ontology annotations
Evidence codes: IAGP association of genotype and phenotype; ISS sequence or structural similarity

A familial nephrotic syndrome characterized by onset of proteinuria in the first months or years of life that has material basis in homozygous or compound heterozygous mutation in the LAMA5 gene on chromosome 20q13.

Genes annotated directly (1):
- LAMA5 (laminin subunit alpha 5): IAGP from ClinVar; IAGP from OMIM; IAGP from ClinVar PMID:25741868; 1 more

Identifier: DOID:0061193
Synonyms: NEPHROTIC SYNDROME, IIA 26; NPHS26
Parent terms: is a autosomal recessive disease; is a familial nephrotic syndrome
